Organism: Macaca mulatta
Source: Gene Ontology annotations
Aspect: biological process
Evidence codes: IBA biological aspect of ancestor; IEA electronic annotation; ISS sequence or structural similarity

Genes annotated directly (2):
- LRP4 (LDL receptor related protein 4): involved in, IEA; ISS
- NBEA (neurobeachin): involved in, IBA; IEA

Genes annotated directly: involved in, IEA (18):
AGRN, APP, CBLN1, CBLN2, CD2AP, CHRD, CHRNA7, CTNND2, GPHN, L1CAM, LMX1A, NLGN3, NLGN4X, PSEN1, PTPRS, SEMA3E, SLC1A1, TUBA4A

Genes annotated directly: involved in, IBA (19):
ANK1, SYN2, DRP2, SHANK3, SYN3, PRRT1, CNTN2, SYN1, SNCB, SNCA, PTK7, PPFIA4, PPFIA2, PPFIA3, SNCG, SHANK1, NCAM1, SHANK2, PPFIA1

Further genes annotated to more specific terms (194):
ACTB, ACTBL2, ACTE1, ACTG1, ACTL8, ADAM10, ADGRF1, ADGRL3, APPL1, ARHGAP39, ARHGAP44, BCAN, BDNF, BSN, C1QB, C1QC, C1QL1, C1QL2, C1QL3, C1QL4, C1QTNF3, C3, C5AR1, CADM1, CAP1,
CAP2, CASP3, CBLN3, CBLN4, CDC42, CDH1, CDH10, CDH2, CDH6, CDH9, CHRNB1, CLSTN2, CNKSR2, CNTN5, CNTNAP1, CRK, CSMD2, CTTN, CX3CR1, DAG1, DBN1, DCTN1, DIXDC1, DLG1, DLG2,
DLG3, DLG4, DLG5, DLGAP3, DLGAP4, DNAJA3, DOCK10, DOK7, DVL1, EFHC2, EGFLAM, ELFN2, EPHA4, EPHB1, EPHB3, ERBB3, ERBB4, ERC1, ERC2, F2R, FBXO45, FILIP1, FLRT3, GABPA, GABRA1,
GABRA2, GABRA3, GABRA4, GABRA5, GABRA6, GABRB2, GABRB3, GABRE, GABRG1, GABRG2, GABRG3, GPC4, GRID2, GRN, HAPLN4, IGSF21, IL1RAP, INA, INSYN1, ITGA3, KIRREL3, KY, LGI2, LGMN, LHFPL4,
LINGO3, LNX1, LOC700393, LOC705671, LRFN1, LRFN4, LRFN5, LRRC4, LRRC4B, LRRC4C, LRRK2, MAP2K1, MAP2K4, MUSK, MYH10, MYO9A, NEDD4, NEDD4L, NEFH, NEFL, NLGN1, NLGN2, NLGN4Y, NPAS4, NRXN1,
NRXN2, NRXN3, NTNG1, NTNG2, PALM, PCDH17, PCLO, PDZRN3, PFN1, PICK1, PLXNA1, PLXNA2, PLXNA3, PLXNA4, PLXNB1, PLXNB2, PLXNC1, PLXND1, PPFIBP1, PPFIBP2, PRICKLE1, PTPRD, PTPRF, RAC3, RAF1,
RAP1B, RAPSN, RELN, RIMS1, RIMS2, RIMS3, SDK1, SDK2, SEZ6, SEZ6L, SEZ6L2, SH3GL2, SHISA7, SLITRK2, SLITRK3, SLITRK5, SORT1, SPARCL1, SPTB, SPTBN2, SRCIN1, SRGAP2, SYBU, SYNGAP1, TANC2,
TENM1, TENM2, TENM3, TENM4, TLN2, TMEM108, TREM2, UBE2D4, UTRN, VSIG10, WASF1, WASF2, WASF3, WASL, WNT7A, XKR8, ZDHHC12, ZDHHC2, ZNF365

GO term: synapse organization
A process that is carried out at the cellular level which results in the assembly, arrangement of constituent parts, or disassembly of a synapse, the junction between a neuron and a target (neuron, muscle, or secretory cell).
Identifier: GO:0050808
Synonyms: synapse organisation
Parent terms: is a cell junction organization
Child terms with annotated genes: synapse assembly (68); neuromuscular junction development (25); establishment of synaptic specificity at neuromuscular junction (2); synapse maturation (10); neurotransmitter-gated ion channel clustering (7); presynaptic membrane organization (6); synapse pruning (8); presynapse organization (16); postsynapse organization (72); maintenance of synapse structure (29); synaptic membrane adhesion (31); modification of synaptic structure (12); multiple spine synapse organization (1); presynaptic active zone organization (8)
